Transcription factor: Foxa1 (forkhead box A1)
Species: Mus musculus
Database: TransmiR v3, ChIP-seq

Level 1: binding at a predicted promoter (194):
mmu-mir-7030, mmu-mir-138-2, mmu-mir-6999, mmu-mir-6391, mmu-mir-6374, mmu-mir-3073b, mmu-mir-6969, mmu-mir-875, mmu-mir-688, mmu-mir-9769, mmu-mir-3960, mmu-mir-3083, mmu-mir-8112, mmu-mir-7665, mmu-mir-1949, mmu-mir-12191, mmu-mir-203b, mmu-mir-6974, mmu-mir-6236, mmu-mir-5106, mmu-mir-12204, mmu-mir-12194, mmu-mir-6362, mmu-mir-3073a, mmu-mir-29a,
mmu-mir-350, mmu-mir-194-1, mmu-mir-7233, mmu-mir-6928, mmu-mir-92a-1, mmu-mir-12188, mmu-mir-8117, mmu-mir-124b, mmu-mir-181b-2, mmu-mir-12197, mmu-mir-5104b, mmu-mir-9b-2, mmu-mir-7079, mmu-mir-215, mmu-mir-6930, mmu-mir-3098, mmu-mir-1955, mmu-mir-680-3, mmu-mir-7212, mmu-mir-7226, mmu-mir-20a, mmu-mir-3105, mmu-mir-3965, mmu-mir-7653, mmu-mir-101c,
mmu-mir-1952, mmu-mir-29b-1, mmu-mir-7062, mmu-mir-6976, mmu-mir-3064, mmu-mir-802, mmu-mir-7077, mmu-mir-18a, mmu-mir-12201, mmu-mir-6929, mmu-mir-7067, mmu-mir-497b, mmu-mir-6404, mmu-mir-6417, mmu-mir-12192, mmu-mir-7009, mmu-mir-6546, mmu-mir-181a-2, mmu-mir-17, mmu-mir-8093, mmu-mir-7656, mmu-mir-208b, mmu-mir-29b-2, mmu-mir-692-1, mmu-mir-6949,
mmu-mir-7659, mmu-mir-205, mmu-mir-6407, mmu-mir-7676-1, mmu-mir-6349, mmu-mir-12195, mmu-mir-466q, mmu-mir-7042, mmu-mir-132, mmu-mir-1843a, mmu-mir-5128, mmu-mir-7240, mmu-mir-93, mmu-mir-7078, mmu-mir-599, mmu-mir-711, mmu-mir-7657, mmu-mir-6367, mmu-mir-6922, mmu-mir-6947, mmu-mir-6926, mmu-mir-6964, mmu-mir-5103, mmu-mir-12183, mmu-mir-6937,
mmu-mir-6968, mmu-mir-1231, mmu-mir-684-2, mmu-mir-29c, mmu-mir-326, mmu-mir-6416, mmu-mir-6398, mmu-mir-19b-1, mmu-mir-6387, mmu-mir-1960, mmu-let-7k, mmu-mir-2137, mmu-mir-3473d, mmu-mir-5129, mmu-mir-12184, mmu-mir-7239, mmu-mir-5123, mmu-mir-7044, mmu-mir-212, mmu-mir-1946b, mmu-mir-7035, mmu-mir-6973b, mmu-mir-331, mmu-mir-6990, mmu-mir-6934,
mmu-mir-1933, mmu-mir-7655, mmu-mir-1271, mmu-mir-204, mmu-mir-6955, mmu-mir-34b, mmu-mir-146a, mmu-mir-6919, mmu-mir-34c, mmu-mir-7022, mmu-mir-7681, mmu-mir-8120, mmu-mir-28a, mmu-mir-101a, mmu-mir-7678, mmu-mir-1941, mmu-mir-1892, mmu-mir-12181, mmu-mir-6352, mmu-mir-1948, mmu-mir-19a, mmu-mir-1927, mmu-mir-5625, mmu-mir-1251, mmu-mir-6896,
mmu-mir-7688, mmu-mir-12203, mmu-mir-30a, mmu-mir-7039, mmu-mir-6939, mmu-mir-6977, mmu-mir-5112, mmu-mir-6973a, mmu-mir-5135, mmu-mir-12185, mmu-mir-12180, mmu-mir-6931, mmu-mir-7000, mmu-mir-135b, mmu-mir-6921, mmu-mir-12196, mmu-mir-7011, mmu-mir-22, mmu-mir-3473e, mmu-mir-7685, mmu-mir-677, mmu-mir-12186, mmu-mir-8115, mmu-mir-7004, mmu-mir-6540,
mmu-mir-8103, mmu-mir-1981, mmu-mir-12206, mmu-mir-1967, mmu-mir-1970c, mmu-mir-5621, mmu-mir-1895, mmu-mir-25, mmu-mir-339, mmu-mir-106b, mmu-mir-1900, mmu-mir-2861, mmu-mir-343, mmu-mir-6715, mmu-mir-1970b, mmu-mir-153, mmu-mir-12199, mmu-mir-7673, mmu-mir-7118

Level 2: binding at a promoter supported by high-throughput data (90):
mmu-mir-6966 mmu-mir-6905 mmu-mir-218-1 mmu-mir-697 mmu-mir-7090 mmu-mir-31 mmu-mir-26a-2 mmu-mir-6371 mmu-mir-30e mmu-mir-6979 mmu-mir-8106 mmu-mir-7578 mmu-mir-5619 mmu-mir-1893 mmu-mir-6967-1 mmu-mir-692-2 mmu-mir-7033 mmu-mir-1191a mmu-mir-15a mmu-mir-6898 mmu-mir-7674 mmu-mir-7021 mmu-mir-3094 mmu-mir-7024 mmu-mir-7649
mmu-mir-7037 mmu-mir-7663 mmu-mir-7017 mmu-mir-7661 mmu-mir-6943 mmu-mir-203 mmu-mir-6967-2 mmu-mir-707 mmu-mir-7087 mmu-mir-1192 mmu-mir-30c-1 mmu-mir-8094 mmu-mir-7046 mmu-mir-7028 mmu-mir-6916 mmu-mir-7675 mmu-mir-6960 mmu-mir-6899 mmu-mir-7a-1 mmu-mir-7084 mmu-mir-7003 mmu-mir-7236 mmu-mir-6958 mmu-mir-7006 mmu-mir-7001
mmu-mir-1950 mmu-mir-6946 mmu-mir-491 mmu-mir-8090 mmu-mir-1938 mmu-mir-7069 mmu-mir-7020 mmu-mir-186 mmu-mir-5113 mmu-mir-6984 mmu-mir-148a mmu-mir-704 mmu-mir-16-1 mmu-mir-546 mmu-mir-7031 mmu-mir-6998 mmu-mir-692-3 mmu-mir-1964 mmu-mir-7059 mmu-mir-7668 mmu-mir-8092 mmu-mir-6952 mmu-mir-6975 mmu-mir-8104 mmu-mir-6539
mmu-mir-7026 mmu-mir-6978 mmu-mir-5124a mmu-mir-3569 mmu-mir-6541 mmu-mir-615 mmu-mir-7115 mmu-mir-3084-1 mmu-mir-219b mmu-mir-375 mmu-mir-8098 mmu-mir-7019 mmu-mir-6418 mmu-mir-6933 mmu-mir-7119
